# dUTP biosynthetic process

Organism: Sus scrofa
Source: Gene Ontology annotations
Aspect: biological process
Evidence codes: IEA electronic annotation

The chemical reactions and pathways resulting in the formation of dUTP, deoxyuridine (5'-)triphosphate.

Genes annotated directly (1):
- CDADC1 (cytidine and dCMP deaminase domain containing 1): involved in, IEA

Identifier: GO:0006229
Synonyms: dUTP anabolism; dUTP biosynthesis; dUTP formation; dUTP synthesis
Parent terms: is a deoxyribonucleoside triphosphate biosynthetic process; is a pyrimidine deoxyribonucleoside triphosphate biosynthetic process; is a pyrimidine deoxyribonucleotide biosynthetic process; is a dUTP metabolic process
